Tbx20
Mus musculus, miEAA, miRTarBase mature

microRNAs (11):
- mmu-miR-362-3p
- mmu-miR-329-3p
- mmu-miR-298-5p
- mmu-miR-1195
- mmu-miR-466f-3p
- mmu-miR-1199-5p
- mmu-miR-335-3p
- mmu-miR-466i-3p
- mmu-miR-709
- mmu-miR-3089-5p
- mmu-miR-5135
